Relations of Homo sapiens DNAJC21 in curated interaction databases, through Pathway Commons

DNAJC21 interacts with AAMP (BioGRID) [PMID 35831314]; AGRN (BioGRID) [PMID 29872149]; BPIFA3 (BioGRID) [PMID 35271311]; CACYBP (BioGRID) [PMID 33957083]; CAND1 (IntAct/BioGRID) [PMID 21145461]; CAPRIN1 (BioGRID) [PMID 35831314]; CAPZB (BioGRID) [PMID 35271311]; COASY (BioGRID) [PMID 33957083]; CTCF (IntAct/BioGRID) [PMID 30021884]; DAP3 (BioGRID) [PMID 33957083]; DCTN1 (BioGRID) [PMID 34079125]; DIMT1 (BioGRID) [PMID 27684187]; DLAT (BioGRID) [PMID 33957083]; DNAJB6 (BioGRID) [PMID 33957083]; EIF6 (BioGRID) [PMID 34079125]; ESR1 (IntAct/BioGRID) [PMID 31527615, 33731348]; EZH2 (IntAct/BioGRID) [PMID 26496610]; FAM120A (BioGRID) [PMID 33957083]; FBP1 (BioGRID) [PMID 32041737]; FKBP5 (BioGRID) [PMID 35271311]; FZR1 (BioGRID) [PMID 33306668]; GRPEL1 (BioGRID) [PMID 26344197]; H2AC14 (BioGRID) [PMID 35271311]; H2BC21 (BioGRID) [PMID 35271311]; H2BC9 (IntAct/BioGRID) [PMID 30021884].
DNAJC21 interacts with HDAC2 (BioGRID) [PMID 30737378]; HOOK2 (IntAct) [PMID 34882091]; HSPB1 (IntAct/BioGRID) [PMID 25277244]; HTT (IntAct) [PMID 17500595]; MRPS17 (BioGRID) [PMID 33961781]; MRPS18B (BioGRID) [PMID 33957083, 33961781]; MRPS23 (BioGRID) [PMID 33957083]; MRPS27 (BioGRID) [PMID 33957083]; MRPS31 (BioGRID) [PMID 33957083]; MRPS6 (BioGRID) [PMID 33961781]; MRPS7 (BioGRID) [PMID 33957083]; MTERF1 (IntAct/BioGRID) [PMID 20195357]; MYCN (BioGRID) [PMID 35013218]; NIPSNAP1 (IntAct/BioGRID) [PMID 26496610]; NUDCD3 (BioGRID) [PMID 33957083]; PI4KA (BioGRID) [PMID 33957083]; PLEKHA4 (BioGRID) [PMID 31091453]; PPP4C (BioGRID) [PMID 35831314]; PRDX1 (BioGRID) [PMID 35271311]; PRKAA2 (IntAct/BioGRID) [PMID 32707033]; PRKN (BioGRID) [PMID 35509820]; PRNP (BioGRID) [PMID 36543142]; PTCD3 (BioGRID) [PMID 33957083]; RACK1 (BioGRID) [PMID 35271311]; RCC1 (BioGRID) [PMID 35271311].
DNAJC21 interacts with RNF2 (BioGRID) [PMID 24457600]; RNF43 (BioGRID) [PMID 35676246]; RPL10 (IntAct/BioGRID) [PMID 26496610]; RPL18 (BioGRID) [PMID 33957083]; RPL19 (BioGRID) [PMID 35271311]; RPL4 (BioGRID) [PMID 33957083]; RPL6 (BioGRID) [PMID 33957083]; RPL7A (BioGRID) [PMID 33957083]; RPLP0 (BioGRID) [PMID 33957083]; RPS16 (BioGRID) [PMID 35271311]; SFPQ (BioGRID) [PMID 35271311]; SRP14 (BioGRID) [PMID 35271311]; STAU1 (BioGRID) [PMID 36232890]; TOP2A (BioGRID) [PMID 35271311, 35831314]; TOP2B (BioGRID) [PMID 35271311]; TPT1 (BioGRID) [PMID 28846114]; UBE2N (BioGRID) [PMID 33957083]; VAV2 (IntAct/BioGRID) [PMID 18654987]; VIRMA (BioGRID) [PMID 29507755]; WWP2 (BioGRID) [PMID 31048545]; ZNF622 (BioGRID) [PMID 24778252]; ZRANB1 (BioGRID) [PMID 35944360].